Transcription factor: ZNF134 (zinc finger protein 134)
Species: Homo sapiens
Database: ChEA3 tissue library, skin
Content: genes co-expressed with the factor in samples of this tissue

Co-expressed genes (300):
ZNF532, RP5-1073F15.1, ACVR2B, LIN28A, CECR2, STRBP, SALL4, MAP10, TRIM71, GRIK4, SYT1, DNMT3B, FNBP1L, NR6A1, USP44, L1TD1, ANKRD24, BNIP3P9, RP11-385J1.3, RBM22P3, TET1, LIN28B, FAT3, RAB39A, RP1-85D24.3,
RP4-633I8.3, RAD18, ARID3B, TERF1, MZT1P1, CRIPTO, RP5-1155K23.4, ZNF29P, RP13-539F13.2, TUNAR, SEPHS1, RP5-1053E7.2, CRYGEP, BEND4, ZFP42, MTRNR2L6, UNC5D, ELMO2P1, KCNG3, SCAND3P1, IL17RD, PLEKHG4B, FZD5, JARID2, MRPL50P4,
RP11-568G11.4, AC068491.3, IGF2BP1, ZNF462, AC010525.5, B3GNT7, SNRPN, ZNF195, LARP7, CAMKV, VRTN, CRIP3, VASH2, GRID2, RIMS4, FAM169A, ADD2, MYCN, SMARCC1, RP3-403A15.5, SINHCAF, ZNF724, PIPOX, FXR1, SALL2,
DAQB-331I12.15, PRKX, SUMO2P18, GABRB3, ZNF92, CTD-2561J22.2, JAKMIP2, USP32, CGNL1, ZDHHC22, MSANTD3-TMEFF1, KNOP1P4, PHC1, ANKRD18CP, CNTNAP2, ZSCAN2, TMEM132B, RCOR2, BPTF, CBLL1, ZNF589, B3GALT5, NLN, SYT6, NNAT,
DPPA4, SPRY4, PIM2, TAFA4, FBN3, NMRK2, KDM6A, NANOG, MTRNR2L8, AC144568.4, TDRP, CTD-2282P23.1, KLKB1, ZNF850, ADCY2, WNK3, MSH2, H1-6, KRT18P6, CALB1, ZIC3, KIF1A, GALNT17, ZNF732, ZNF525,
OTX2, ITSN1, DNAJC19P1, TMEM178A, PRDM14, ANOS1, APELA, DCAF1, KDM5B, PHC1P1, LL0XNC01-16G2.1, KIF5C, KLHDC7A, ZDHHC19, COX5BP2, ZNF788P, VSNL1, ZNF398, PROKR1, ZSCAN10, MTRNR2L1, RP1-224A6.8, CPNE9, UNC13A, IGF2BP3,
FAM218A, PRM1, ZNF93, RP1-261D10.1, CENPVL1, RP11-141O19.1, RASL11B, AC124312.1, PPP1R17, LHFPL1, HNRNPA1P2, ZNF551, RP11-467J12.2, ENTREP2, CNMD, PCDH11X, MFSD6L, B3GALNT2, ZIC5, DGKK, CLDN19, PDZD4, PODXL, NAP1L3, BNIP3P22,
AASS, USP46, CD24, NKAIN1, KLHL23, TSPEAR, LRRC3B, UGP2, RNMT, CD200, GABRA5, SCN4A, POLR3G, RP11-403I13.10, JADE1, RP11-554D14.2, EIF4G3, DDX27, SYT2, PFN1P9, SLC2A3, CBX2, SCAF4, LRRN1, SLC7A3,
TEX15, FRAS1, ABCB10P1, MTMR2, CHST4, YBX2, NFE2L3, DEFB109A, RP11-524C21.1, PSIP1, PRICKLE1, NLGN4X, USP9X, TUBB2B, JPH3, KIRREL2, KARS1P2, SPMAP2L, KDM1A, N4BP3, MSH6, RPS4XP1, FREM2, RP11-420K14.3, GULP1,
AMER1, VWDE, GDF3, GPR32, RP1-302G2.5, ADAMTS20, TCEAL5, MTRNR2L11, MDN1, MEX3A, AC007312.3, ADNP2, PDE9A, SEMA6A, SCG3, TSSC2, SOX13, TBC1D28, ATCAY, RAB11FIP4, WWC2, OGDHL, LAPTM4B, GDAP1, IGSF1,
NUP155, CH17-219N22.1, AFF2, MTND4LP5, HLA-DPB2, OR4A49P, PPP1R3B, BEND3, LHFPL4, PHF21B, ZNF423, GLI2, PDE12, NIPSNAP1, RAB17, C13orf42, PAICS, IGSF21, UGT3A2, AC002056.3, BUB1, AC027612.4, DPEP3, SUPT20HL2, MYCLP1,
PROM1, DPYSL3, MRRFP1, NAE1, RAB3C, FGFR4, POM121L10P, ZNF695, CBS, RP11-277E18.2, TRIM24, CACNG5, MAGI1, ABHD12B, NUTM1, BMPR1AP2, HMGN1P15, LIG3, ZNF549, SYT13, ADGRL2, USP28, FAM131B, CACNA2D2, PRSS44P
